Organism: Gallus gallus
Source: Gene Ontology annotations
Aspect: cellular component
Evidence codes: IBA biological aspect of ancestor

Genes annotated directly (1):
- SELENOS (selenoprotein S): part of, IBA

GO term: Derlin-1-VIMP complex
A protein complex containing, in mammals, Derlin-1 and VCP-interacting membrane protein (VIMP). The complex links the p97/VCP-containing ATPase complex with Derlin-1 during translocation of protein substrates from the endoplasmic reticulum to the cytosol for degradation by the cytosolic proteasome.
Identifier: GO:0036502
Synonyms: Derlin-1/VIMP complex
Parent terms: is a membrane protein complex; is a endoplasmic reticulum protein-containing complex; part of endoplasmic reticulum membrane
